GO term: dopamine receptor binding
Species: Macaca mulatta
Database: Gene Ontology annotations
Description: Binding to a dopamine receptor.
Identifier: GO:0050780
Parent terms: is a G protein-coupled receptor binding
Child terms with annotated genes: D1 dopamine receptor binding (3); D2 dopamine receptor binding (1); D3 dopamine receptor binding (1); D5 dopamine receptor binding (1)
Aspect: molecular function
Evidence codes: IBA biological aspect of ancestor; IEA electronic annotation

Genes annotated directly (3):
- A0A5F8AJ51: enables, IBA
- DNAJC14 (DnaJ heat shock protein family (Hsp40) member C14): enables, IBA
- NHERF1 (NHERF family PDZ scaffold protein 1): enables, IEA

Further genes annotated to more specific terms (6):
LOC694289, GNAI1, PALM, GNA12, PTGER1, ARRB2
